# hsa-miR-25

Organism: Homo sapiens
Source: miRecords validated targets

Validated targets (4):
- BCL2L11 (BCL2 like 11): PMID 19422085
- FBXW7 (F-box and WD repeat domain containing 7): PMID 20826802
- MAP2K4 (mitogen-activated protein kinase kinase 4): PMID 19861690
- TAF6L (TATA-box binding protein associated factor 6 like): PMID 18728182
